# Mcrs1 (microspherule protein 1)

Organism: Mus musculus
Source: ChIP-Atlas target genes
Method: ChIP-seq peaks within 1 kb of the transcription start site, averaged over public experiments; at most 1,000 genes are listed

Genes ranked by mean peak score (1000):
Slc39a13, Dcp1a, Cpsf1, 5730455P16Rik, Dffb, Cep104, Smg8, Stx18, Mrpl3, Snrnp200, 1810024B03Rik, Drg2, Txnl4b, Dhx38, Taco1, Dynlt2a2, Dynlt2a3, Med6, Tcte3, Ermardl1, Ndufaf1, Ermard, Nmnat1, Lzic, Dpp9,
Ermardl2, Eral1, Acsf3, Mettl15, Epc1, Mrpl44, Alkbh3, Klhl20, Sumf1, Nup214, Trap1, Stx16, Napepld, Opa1, Kctd5, Fbxw8, Trmt44, Metap1d, Sar1b, Gtf3c3, Bscl2, Mrpl21, Ighmbp2, Washc5, Sap30bp,
Recql5, Nsmce2, Ddx56, Pcid2, Cul4a, Gtf2h3, Eif2b1, Ccz1, Slc25a26, Ybey, Mcm3ap, Med9, Brf2, Mfsd1, Ttc4, Hexim2, Cops8, Mtg1, Ncbp2, Acad9, Ncbp2as2, Hemk1, Tma16, Nup133, Mdh1b,
Fastkd2, Cdc16, Ccdc57, Ppil4, Mrpl58, Timm44, Psmd3, Zfpl1, Cdca5, Noc4l, Ddx51, Pex3, Lars2, Adat2, Ndufs3, Kbtbd4, Dus1l, Clptm1l, Dus2, Ddx28, Ap1g1, Washc2, Ddx52, Cwc25, Ndufa10,
Commd4, Tars2, Atg7, Rnf220, Ankrd40, Vps18, Lrriq3, Fpgt, Snrpc, Snrnp27, Pigq, Vps33a, Nagpa, Ap5z1, Fancd2, Emc3, Zfx, Vps51, Mrps31, Prmt9, Mterf4, Fahd2a, Cox10, Champ1, Lamp1,
Chmp6, Ldah, Aars1, Haus5, Endov, Arhgef7, Dmap1, Mrpl12, Rnf166, Ctu2, Psme3, Supt7l, Slc4a1ap, Cdadc1, Pabir1, Mrm3, Glod4, Tbck, Aimp1, Pop4, Mrpl48, Rft1, Psmf1, B4galt7, Tbc1d19,
Pgap3, Mrps18c, Helq, Heatr6, Med28, Trp53rkb, Pus10, Mtif2, Mtmr9, Smu1, Pigc, 4930558K02Rik, Med23, Rpl9, Lias, Xab2, Pet100, Smn1, Rbm34, Polr3b, Kif15, 1110059G10Rik, Tmem186, Pmm2, Gpatch8,
Cdk10, Mrpl11, Tbc1d7, Rad54l2, Arb2a, Naxd, Trip4, Lamtor5, Vps11, Vac14, Ptpa, Crat, Bloc1s1, Sfi1, Mrpl27, Eme1, Zfp11, Wdr90, Nuf2, Ssbp1, Wdr45b, Cnot10, Gtf3c5, Commd2, Mrps10,
Fra10ac1, Mrpl30, Mitd1, Mtx3, Hacd2, Iftap, Rmp24, Ankle2, Zfp661, Rbsn, Mkrn2, Ppp4r3a, Rptor, Vps25, Nudcd3, Mterf1b, Pigg, Erlin2, Vps50, Fam149b, Ecd, Tbp, Mterf1a, Nol10, Ccar2,
Trp53rka, Trdmt1, Cbr4, Morf4l1, Thoc1, Commd9, Isy1, Tyw3, Cryz, Cog2, Mrps18a, Ddost, Med27, Gpam, Mrps15, Ddx19b, Ndufa9, Dync2i2, Sf3a3, Ndufaf7, Cebpz, Aar2, Sfpq, Zcchc4, Tsn,
Bod1, Dnttip2, Prkacb, Sft2d1, Cdk11b, Rpl13a, Gpatch3, Ppt1, Mrpl1, Psmg3, Ndufv1, Zmpste24, Lemd2, Tfip11, Elac2, Jrk, Rtf2, Tysnd1, Pskh1, Mtx1, Klhdc4, Anapc10, Abce1, C1d, Rgl2,
Dguok, Dnttip1, Bms1, Ppig, Erlec1, Asb3, Golga1, Serinc1, Srcap, Wdr36, Eftud2, Dnaaf19, Snf8, Ndufs7, Emc7, Slu7, Nubpl, Nufip1, Gpalpp1, Txn2, Mrpl39, Cep135, Wdr31, Purb, Nfx1,
Tfpt, Prpf31, Gatb, Clcn7, Ice2, Ube4a, Atp6v0a1, Sec13, Clasp2, Stx8, Cfap52, Tyw2, Rnaseh1, Tmem242, Smug1, Zbtb40, Utp20, Ddx49, Cope, Mapkapk5, Sdhaf3, Slc33a1, Tubgcp6, Gars1, Gosr2,
Rbm42, Amdhd2, Rfc4, Psmb2, Gps2, Ift52, Zc3hc1, Tmem101, Itgb3bp, Fcf1, Efcab7, Arel1, Tatdn3, Nsl1, Stoml2, Xrcc2, Tmem203, Ndor1, Ube2j2, Secisbp2, Zc3h4, Slc36a1, Wdr4, Tmem68, Tgs1,
Dpp7, Tmem80, Deaf1, Srp19, Zfand2a, Nudt15, Yipf2, Timm29, Usp30, Psmg1, Guf1, Kdm3a, Ube2g2, Coq2, Ruvbl1, Ywhae, Mrpl55, Chchd2, Zer1, Zgrf1, Pinx1, Larp7, Uba5, Acad11, Sugp1,
Mau2, Ppil3, Nif3l1, Bloc1s4, Sec22b, Eif4a1, Edc4, Zpbp, Uqcrh, Lrrc41, Zfp560, Ptpn21, Dnajc19, Unc50, Ptcd2, Mrps27, Coa5, Naca, Fancl, Zfp959, Fam8a1, BC003965, Spag9, Polq, Itgb1bp1,
Cpsf3, Oxnad1, Dph3, Swsap1, Atp6v1c1, Ap3s2, Gabpb2, Hspa5, Orc5, Mtmr2, Ndufb8, Trir, Ndufb7, Zc3h18, Malsu1, Chordc1, Trnt1, Grn, Eif4a3, Zfp433, Polr3f, Nme1, Ipo8, Gm32687, Dzank1,
Mtmr10, Polr2k, Phf7, Bap1, Vwa8, Eprs1, Bloc1s5, Tbc1d22a, Cpped1, Srp68, Ranbp6, Ccdc174, Zcrb1, Pphln1, Pwp2, Mrpl53, Zfp207, Lyrm4, Fars2, Trmt5, Slc38a6, Ptpn11, Zfp445, Ddx1, Arfgef2,
Acyp2, Zc3h6, Wdhd1, Socs4, Wdr25, Wars1, Mrpl37, Cyb5rl, Trub2, Senp5, Sugt1, Atg14, Fbxw2, Rnasek, Rnf185, Manbal, Atg16l1, Cdc50a, Whr1, Spns1, Dxo, Fdxacb1, Cfap68, Slc35a3, Wdr81,
Exosc4, Gosr1, Exoc3, Nek9, Cct4, Naxe, Apmap, Scfd1, Wdr24, Dld, Stard3, Rrm1, Mrps11, Mrpl46, Supv3l1, Tomm6, Thoc5, Thg1l, Dhx8, Polr1has, Polr1h, Palb2, Dctn5, Wdr53, Fbxo45,
Tmem183a, Klhdc2, Mnat1, Ublcp1, Rab33b, Nploc4, Dhx30, Rpf2, Xpnpep3, St13, Rbm39, Qrsl1, Dph5, C87436, Acbd6, Wdr11, Med17, Lrrc49, Crk, Wdr74, Usp8, Hexa, Rufy1, Rpp30, Pemt,
Tmem17, Rpusd2, Ncbp3, Taf11, Mrpl16, Tsnax, Tm2d1, Odf2l, Farsa, Dhps, Cep43, Pdss1, Rps19bp1, Ubiad1, Trmo, Ppih, Tbrg4, Gk5, Zc3h13, Zdhhc3, Exosc7, Vps13b, Top3a, Smcr8, Mthfsd,
Coq7, Mzt2, Tmco1, Ppp4r3b, Tubgcp3, Sgo2a, Pacrgl, Gtf2h4, Ift56, A430005L14Rik, Pcbp1, Mff, Emc4, Gba1, Dhdds, Recql4, Lrrc14, Gins3, Dus4l, Cog5, Zranb1, Phf12, Tepsin, Ndufaf8, Golga3,
Zfp738, 4930453N24Rik, Rexo4, Hagh, Fahd1, Atp6v1h, Dnajc24, Zfp507, Vps41, Mrpl4, Chmp1b, Marchf8, Uqcrfs1, Rbm5, Elp1, Abitram, Srrd, Mpzl3, Hps4, Iba57, Nol6, Nkap, Tmem222, Mettl9, Tpr,
Odr4, Cwc22, Mrpl35, Mrpl20, Gtf3c6, Rad23a, Magohb, Senp1, Prrc2a, Pfkm, Nrf1, Hus1b, Exosc9, Spg7, Nop16, Higd2a, Rnf7, Tbl3, Nsfl1c, Pgbd1, Mrps17, Cmtr1, Vps45, Sptlc1, Rsl24d1,
Adar, Ddx18, Man1b1, Mcoln1, Ap2b1, Ppp1r11, Nsf, Srp54c, Srp54b, Gle1, Slc31a1, Fkbp15, Ints14, Tmem128, Pigk, Zfp978, Trpm7, Pdcd6ip, Ndufb3, Hycc2, Pigu, Dbnl, Acp2, Dpy19l4, Hemk2,
Uhmk1, Smpd4, Galk2, Cops2, Zfyve26, Rad51b, Btbd8, Pigt, Nsrp1, Exoc1, Magoh, Triap1, Gatc, Xtbd1, Dhodh, Tango6, Nudt19, Drc8, Tut7, Atp9b, Cmss1, Ufm1, Cstf1, Aurka, Wdr83os,
Wdr83, Pelp1, Ascc2, Srsf1, Fbxl18, Lig4, Anapc11, Alyref, Abhd13, Ddx55, Phkb, Pcm1, Itfg1, Tefm, Stag1, Brms1, Ndufb5, Mrpl47, Brd10, 2810021J22Rik, Sumo2, Zfp119a, Vps52, Rps18, Vmp1,
Ptrh2, Bloc1s6, Spg11, Kxd1, Naa35, Cops9, Eif3m, Lsg1, Tnrc6a, Smg7, Rrp1, Utp15, Ankra2, Brca2, Zfp868, Prkrip1, Exoc2, Alg1, Kptn, Ddx19a, Tufm, Trmt61a, Tgfbrap1, Alg8, AI597479,
Lrrc57, Haus2, Prpf8, Caap1, Slc25a16, Sfswap, Elp5, Ctdnep1, Nup42, Zfp113, Slc39a3, Rnps1, Rmnd1, Pfdn2, Nit1, Mrpl45, Ddx39b, Dcph1, Sec24a, Tomt, Nudt5, Ncstn, Lamtor1, Copa, Cdc123,
Zscan25, Ccdc86, Zmym6, Xpo4, Tbc1d17, Akt1s1, Ranbp2, Parpbp, Nup37, Dhx36, Pef1, Gtpbp10, Trappc10, Nmt1, Mrps33, Mettl25, Ccdc59, Ube3b, Kctd10, Exd2, Hint3, Ankrd17, Eif4e2, Eif1b, Spata33,
Fam98b, Chmp1a, Ccnq, Serbp1, Ciao3, Zfp105, Tmem41b, Tmbim4, Hdhd3, Epg5, Mrpl19, Timm22, Fbxo22, Ino80d, Cox16, Aaas, Rce1, Gpatch4, Polb, Cstpp1, Rlf, Dhrs7b, Pcif1, Abt1, Coq9,
Ciapin1, Snx19, LTO1, Fibp, Fam227b, Dtwd1, Ddx5, Cep95, Tyw5, Mrps23, Med20, Maip1, Gm20517, Bysl, Arfgap1, Hmgxb4, Nup155, Micu2, Mettl22, Kdm5a, Kdm4d, Cwc15, Zscan12, Mecr, Vma12,
Poldip2, Ogfod1, Nudt21, Chd2, Zfp143, Vta1, Vps4b, Phb2, Mrpl22, Emg1, Zzef1, Pak1ip1, Lrrc47, Cyb5d2, Cherp, Ttc27, Prkcsh, Cdk5rap2, Odad3, Zfp518a, Dis3l2, Tmem126b, Ankrd13c, Tssk6, Sppl2a,
Rbm22, Ndufa13, Amz2, Prr3, Ppwd1, Idh3b, Gnl1, Cenpk, C330018D20Rik, Cdkal1, Atp6v0d1, Top3b, Aopep, Tmem39a, Arl6ip4, Wipf2, Utp3, Secisbp2l, Ccdc17, Trub1, Snw1, Mrnip, Hps5, Gtf2h1, Snrpe,
Slc35e1, Nle1, Mtpap, Sprtn, Map2k5, Exoc8, Zscan26, Tlk2, Ssna1, Dcaf10, Cdk5rap1, Anapc2, Urgcp, Pom121, Nfyc, Dnajc30, Bud23, Zfp457, Serac1, Gtf2h5, AW549877, Zfp866, Ppip5k2, Slc71a2, Gnpat,
Gin1, Fsaf1, Rbm18, Mrrf, Zfp606, Dnajc7, Usp20, Gar1, Exosc6, BC005624, Rnaset2b, Pmpca, Pggt1b, Entr1, Rmdn3, Nsmce3, Frg1, Rfc1, Neurl2, Ctsa, Gtf2f2, Nsun3, Cwf19l1, Szt2, Med8,
Lonp1, Catsperd, Uspl1, Dad1, Abhd4, Raf1, Pyroxd1, Fkbp1a, Lyrm2, Chd8, Zfp276, Vps9d1, Wdr70, Psph, Cct6a, Tsen15, Ndufa12, 1110038F14Rik, Scamp2, Rpl23, Ythdf2, Tmem234, Eif3i, Hpf1, Hnrnpul1,
Uqcrc1, Fam32a, Sp1, Rbm48, Phf20l1, Pex1, Kctd2, Atp5pd, Sf3b3, Polr2m, Ndufb1, Cpsf2, Cog4, Yme1l1, Mastl, Ndufaf2, Stk16, Psmd7, Mettl1, Glb1l, Eef1akmt3, Ciao2b, Pik3c3, Elac1, Bbs2,
Hjurp, A730008H23Rik, Zbtb17, Trappc8, Cln3, Casd1, Ubr4, Riok1, Phf5a, Krr1, Cage1, Aco2, Kctd3, Adnp, Ttll5, Erg28, Ddx17, Mapkap1, Dhx33, Calr3, 1700030K09Rik, Pip4k2b, Selenot, Mcm5, Erdr1x
